# PMC9538974-JCB 202111137 TableS3.xlsx-AD16 EX527 Down Genes GO BP-Unnamed 49

Organism: Homo sapiens
Source: Enrichr library Rummagene signatures
Set type: gene sets mined from supplementary tables of open-access papers
Resource: https://rummagene.com/

Labelled down (19):
- ACAA2 (acetyl-CoA acyltransferase 2)
- ACVR1C (activin A receptor type 1C)
- ADCY5 (adenylate cyclase 5)
- CASP8 (caspase 8)
- COL11A1 (collagen type XI alpha 1 chain)
- CYB5A (cytochrome b5 type A)
- FBLN2 (fibulin 2)
- HACL1 (2-hydroxyacyl-CoA lyase 1)
- IGFBP2 (insulin like growth factor binding protein 2)
- LGMN (legumain)
- MMP28 (matrix metallopeptidase 28)
- MYH11 (myosin heavy chain 11)
- PDCD4 (programmed cell death 4)
- PDE3B (phosphodiesterase 3B)
- PTN (pleiotrophin)
- RECK (reversion inducing cysteine rich protein with kazal motifs)
- SEMA7A (semaphorin 7A (JohnMiltonHagen blood group))
- SERPINF1 (serpin family F member 1)
- TIMP1 (TIMP metallopeptidase inhibitor 1)

Study: PMC9538974
